Organism: Homo sapiens
Source: miEAA, GO Annotations indirect mature

microRNAs (3):
hsa-miR-132-3p, hsa-miR-16-5p, hsa-miR-26b-5p

microRNA set: DNA ligation involved in DNA repair (GO:0051103)
